Set: intermediate tier of thalamus
Species: Mus musculus (genes given as human orthologs)
Database: Harmonizome dataset Allen Brain Atlas Adult Mouse Brain Tissue Gene Expression Profiles
Set type: tissue
Association: gene-tissue associations by differential expression of gene across tissues
Measurement: gene expression by in situ hybridization

High expression (264):
LYPD6, PRC1, EPHA2, DPY19L2, LEFTY2, LHFPL2, PCDHA5, PSTPIP1, STX5, TTC19, DHX35, CEMIP2, PTGER3, SNX29, EPHA1, FZD5, GPR151, GABRA4, NUP37, BACE2, CBLN4, SLC51B, SLC29A1, DLC1, ASB10,
NECAP2, ZNF423, HEXD, KNTC1, DDX20, OR4C3, C16orf96, INSL6, RANBP6, TMPRSS3, TRIP13, TDP1, RAMP3, SNX31, PRDM6, CLVS2, DCTN2, KLK10, DCAKD, NFKB1, RGS16, KRT71, CXCL6, AGFG1, SLITRK6,
TECTA, DNAJC6, SENP1, DIXDC1, NTNG1, SYT9, IRAG1, AMTN, NT5DC3, SHISAL1, NECAB3, TRIM65, ARSJ, TAF1, ACBD7, GABBR1, SCUBE2, PPIE, FAM110B, CYP46A1, AXIN2, ACTL9, CES5A, NADK2, SLC25A37,
SHISA9, MB21D2, DIPK1C, TCF7L2, GABBR2, NPR1, REEP2, ZNF384, PLEKHG1, IL9R, SLITRK3, TNC, OXNAD1, ZDHHC22, IFT57, ABHD13, RNF220, BOK, TMEM150A, XYLT2, TLCD4, SLCO1B3, FABP1, SEPTIN10, ZCCHC7,
STAG3, CHRNB2, GTSF1, TAFA4, ABHD12B, B4GALT5, ANKRD34C, SLC7A13, ADGRF5, SORBS1, NEK6, SLC11A1, ADARB1, CTRC, BOD1L1, SPSB3, PLIN1, MAP10, LYPD6B, NUDT13, RNF112, GRID2IP, LRTM2, TSPAN14, EML1,
SHC3, PAXX, GSS, RASL11A, MLYCD, PKDREJ, MRPS28, CCDC136, IL1RAP, CBLN2, LIN37, HDAC1, GPR12, LHFPL3, PDP1, LRRC3B, SPTAN1, NSMF, ZMAT4, CTNND1, PPP1R27, ZAP70, CHRNA3, IL15RA, PRKCQ,
FGF16, UCHL1, NLN, TNNT1, TLN2, NXT2, SPOCK3, S100A4, CRLF1, AMOTL1, STAG2, RCC2, SLC6A7, RTP1, POU5F2, CCNE1, BCL7A, UNC80, SUCO, MATCAP1, CYP7B1, ALK, PLCB4, GDPD5, CLMN,
IKZF4, CSNK2A2, TSGA13, CHML, PTPN3, PTPN4, PRKCD, TDO2, WNT4, SPON1, GPR4, ERO1B, DDAH1, CHST2, ABHD16B, PKIB, CACNA1C, LEF1, KCNC2, SAFB2, MAU2, IER3, SPDEF, TARDBP, RAB4A,
NMNAT2, ANAPC7, TRIT1, ADAMTS15, REV1, LHFPL6, KLHL22, OR52B4, ARL3, SH3D19, GDF11, LRRTM1, CDKL1, BMERB1, SURF6, RAB3C, ADGRA1, RIMOC1, SDK2, AKAP13, GJC1, DMRTA1, MGST3, LY6D, TNFRSF25,
EPHA8, L1CAM, PRKG2, CD44, ZPLD1, DDX41, SHANK3, MRGBP, PRDX4, SOCS2, CTNNBIP1, ATG4B, ARL8A, MEX3C, TIPARP, RASL10A, PROX1, ADARB2, ADAMTS19, NR3C1, PDE6C, EPHA7, CCDC85A, SYT7, LRRTM4,
NPHS1, ODAD2, GGT7, AOC3, C8orf76, NIN, CTNNB1, VANGL1, IRAK1BP1, SLC24A3, GKN2, WFIKKN2, TTC27, OSBPL5

Low expression (146):
OCM CLDN6 TLR8 TAS2R46 AGRP GPR87 AMPD1 GOLGA4 MAGEB5 BOLL PAFAH2 ZDHHC19 ETAA1 EPX TFF3 SH3TC1 BEND3 CCL22 TRIM50 CCRL2 MMP11 ANTXRL CCKBR BCR TMEM255B
FFAR4 PDIA3 FAM124B ARTN RUBCNL PLA2G4B GFUS C1orf115 GNPDA2 IL36B AFP CPLX4 NAALAD2 PMCH PKIG AOX1 DNASE2 CCNB2 TAP2 LRR1 TMC2 FGD6 NR2F2 DLX2 DDIT4L
KRT28 CCDC42 CRH CRTAP FGF6 NFE2L2 GAB2 ITIH1 NUAK1 BEST2 NAA30 FAM76B IL2RG ZNF580 TRPV1 ADAMTSL5 EPB41L1 ASTE1 COL6A1 TADA2A GAD1 MAPRE1 ADH1C RAD51C ZG16
TMEM69 APLF ACSS3 GEN1 MYORG INTS7 DNAJB12 LAS1L CLDN23 ZSWIM3 MCEMP1 SLC26A6 NDST3 SLC25A31 EPGN PLD1 TERB1 FHL5 RAB3D PARM1 EHD2 STAC2 PGR PIK3C2A SLC35F6
SRGAP3 FOSL2 THTPA IL1A CD200R1 CEBPE FNDC11 COXFA4L3 CD19 RBMX2 CCDC154 TRMT9B TRAPPC2L MEIS2 SMC1B ST8SIA4 CNR1 UBL4A SCG3 EXOSC6 OOSP2 ART3 GIPC2 APOBEC4 BSND
CCT8L2 MYOM2 FASLG GAD2 SLC5A11 PRKCI SPTLC3 SLA PID1 PKD1L3 ANO9 LYZL4 ART4 SLC35B2 FEZF1 TSSK2 CWC15 VANGL2 SLC26A8 MRGPRX3 GJD4
